Organism: Homo sapiens
Source: Probes & Drugs

Targets (6):
- ADRB3 (adrenoceptor beta 3): agonist, partial agonist; biochemical pActivity 7.0; cellular pActivity 7.96
- ADRA1D (adrenoceptor alpha 1D): biochemical pActivity 5.25
- ADRA1B (adrenoceptor alpha 1B): biochemical pActivity 5.25
- ADRB2 (adrenoceptor beta 2): partial agonist; biochemical pActivity 6.7; cellular pActivity 5.87
- ADRB1 (adrenoceptor beta 1): partial agonist; biochemical pActivity 5.85; cellular pActivity 5.54
- ADRA1A (adrenoceptor alpha 1A): biochemical pActivity 5.25

Compound: BRL 37344
